# Elevated circulating C-triol concentration

Organism: Homo sapiens
Source: Human Phenotype Ontology gene annotations

The concentration of cholestane-3beta, 5alpha, 6beta-triol (C-triol) in the blood circulation is above the upper limit of normal. C-triol is a diagnostic biomarker for Niemann-Pick disease type C.

Genes with this phenotype in their diseases (2):
- NPC2 (NPC intracellular cholesterol transporter 2): Niemann-Pick disease, type C2 (OMIM:607625)
- NPC1 (NPC intracellular cholesterol transporter 1): Niemann-Pick disease, type C1 (OMIM:257220)

Identifier: HP:6001353
Synonyms: Elevated circulating cholestane-3beta,5alpha,6beta-triol concentration
Parent terms: is a Abnormal circulating lipid concentration
